Organism: Homo sapiens
Source: GeneSigDB
Tissue: Lung not cancer
Study organism: Human
Platform: affy_U133A_2
Source paper: PMID 16166618, Table21

Genes (15):
ADGRE1, CD69, CXADR, CYP1B1, GATM, IGF1, ITIH5, MMP12, MREG, PDGFD, PLA2G7, SDC2, SLC19A3, TDRD6, TDRD9

Signature: Lung_not_cancer_Woodruff05_20genes
Table 2. The 10 most highly induced and repressed genes in alveolar macrophages from smokers
